Organism: Homo sapiens
Source: ENCODE eCLIP, as collected in the RBP Gene Set Collection v1.0
Content: genes whose RNA carries reproducible eCLIP peaks of the protein in the named cell line

Bound RNAs (2573):
PSRC1, HMGA2, HNRNPA2B1, TOLLIP, PPP4C, SBF1, RLF, EMG1, ADD1, LRRC61, SMC6, UBC, EIF6, IBTK, RYK, EZH1, PSAT1, KANK1, ZNF512B, RABL6, ZNF37A, AIFM3, MMS19, ETFB, NME6,
PELI1, SLC5A9, IL32, MAN2C1, ZNF84, SLX1A-SULT1A3, ERCC2, SLC25A10, GRAMD1A, MOB1A, ZNF37BP, WDR90, CDC27, ZBTB46, HNF4A, AP1M1, SLC35E1, ARHGEF10L, MNMIP1, NDUFA11, RNU6-31P, DHX30, P3H4, NCOA3, ANKRD10,
TMSB10, TCF3, NFIL3, STARD7, TRAP1, MIR4726, CRELD1, PSMA5, SEC61A1, RNASEK, NOP58, TJP1, PRR5-ARHGAP8, EDF1, FKBP11, GLUL, TROAP, FBXL3, VEGFA, UPF3B, TRIM27, HGD, PTDSS2, ATL2, RPS16,
NIFK, NFAT5, MELTF, CFLAR, PPP6R3, ERGIC3, ETV4, MSL1, CERS4, TNFRSF10D, CHPT1, WDR26, RPS10-NUDT3, NUP85, CD99P1, LAS1L, RTKN, KDM3A, HEXD, TSC2, HNRNPH3, DDX39B, CCDC142, PHPT1, KLC1,
ZFP91, RNU6-6P, RNASEH1, NEDD4L, STX5, COMT, HINT1, CANX, TRADD, WTAP, SLC20A1, RBBP9, PACS2, PLOD1, RPL31, TECR, SLC4A7, LUC7L, CHKB, NDRG1, TMBIM1, SCART1, ASGR2, ATP5MC1, HAUS3,
ECHDC2, GORASP2, WDR46, EXOSC4, CTSB, DYRK1A, SLC2A1, BOP1, PRR5, PRPSAP1, OPLAH, C1orf35, MYL6, ANAPC5, UBE2Q1, GNL3, RNH1, IPO4, XPO7, NAXD, PPP1R7, MARCHF6, EEF2K, SNHG14, TRAF7,
NADSYN1, RPUSD1, PEX5, DDX6, BTN3A1, NME3, FBXO11, MAMDC4, SPG21, RPS19, FTSJ1, F11, NOP56, MCRIP1, POLR1D, CTIF, NFYC, SEC24C, AP3D1, USP19, SEC14L6, DAZAP1, SNURF, KIF18B, PAM16,
TIMM13, AKAP1, NR1H3, MTG1, TMEM98, GAMT, RACK1, FARP1, NAPB, ALDH18A1, APOC1, DDIT3, AUH, SLC17A9, VRK2, DNMT3A, TKFC, FDPS, DLG5, NRBP2, UHRF1, LSM8, NPC1L1, RHOC, TSPAN3,
NAA25, LMBR1L, PDE8A, GTPBP2, ARRB1, E2F4, C8orf44-SGK3, TRMU, SLC12A7, ACTN4, PSMD12, CLIC1, EMC9, SPSB3, FANCA, SMARCD2, AKR1C1, SMG1P3, ZNF33B, MLLT6, ZNF282, ENGASE, ARHGEF28, PCBP2, HEPACAM,
IFNAR2-IL10RB, SLC13A5, TRIM15, HAGH, VASP, KMT5C, RNU6-32P, BZW1, STAU1, ITFG2, SMAD2, CCS, PTPRN2, DEF8, NAA20, CX3CL1, SRC, GPI, SNHG12, SEPTIN7P13, PRR12, RPS27, RANGAP1, WWC2, DNAJC5,
SLC25A11, PDIA5, RPL41, ARL16, EP400, SUZ12, SLC43A1, RNF5, TRIM11, OTX1, NAPRT, SNHG21, MACF1, BPHL, FN3KRP, TSPAN6, MTFR1L, OSGEP, SMNDC1, EIF3A, BLCAP, CTSH, WDFY3, AHSG, STAT6,
CMIP, PHYKPL, PFDN6, ABCC2, ARHGAP45, PPAN, DUSP9, SLC38A3, TTYH3, WASH7P, RPS8, HMGCR, LEPR, LPCAT1, ENTPD6, UQCRQ, CLUHP3, GSTO1, VGLL4, GMDS, NUP188, RPLP2, DHRS2, BPIFB2, NARF,
IARS1, MOGS, TXLNGY, PSME2, PLXNB1, RNU6-39P, TOX4, LDOC1, UBE2J2, RPL35, CARM1, RBPJ, LRP1, EIF2B4, PHLDA1, TESC, MCF2L, RCOR1, YY1AP1, TAF4, MLF2, OSGIN1, TMEM161A, NISCH, ZNF706,
TMC6, GIGYF2, SUMO1, SLC47A1, SMARCE1, KDELR2, GPC3, PC, SH3TC1, SERPINE1, RPL13, MARCHF7, PTK2, ADAMTSL4, FAM219B, IER3, CCZ1P1, MIR6515, CDC20, PPAN-P2RY11, ADI1, RBBP6, ITIH2, PDCD4, UBE2Z,
SNRPN, STK17A, TBCB, S100PBP, ATP6V1G2-DDX39B, RBPMS, HMGN2, VPS26C, EIF2AK2, RNU6-25P, HDIP1, CD46, POLN, CUL7, DGAT1, RTEL1, BAX, ATAD2, NAPG, REPS1, ANG, TMEM214, WDR43, PAXX, RAB17,
SCAF1, FAH, CFAP20, MAP2K7, XRCC6, VAMP3, TNFRSF10B, CDK16, TUBGCP6, C19orf48P, RETREG2, GALE, KCTD20, DNAJC7, KHDC4, CHKB-CPT1B, AZIN1, WWP1, ABCC3, CAMK2N1, PKP4, HDGFL2, UBE2C, IGF2R, ATXN1,
CMC2, ZDHHC9, TKT, ATRAID, GAA, CSNK1G2, STAT2, SHMT2, ANXA6, ABCF3, SORT1, MTMR4, RMP64, ARFGAP1, ZFYVE27, HACL2, CA5A, HMGN1, MBD6, PKMYT1, SFXN3, GCAT, CYBA, CDC45, ZMYND8,
NT5C, TUBB, EEIG1, RRM2, WAPL, BLTP3A, DDX3X, POLR3E, ATP5MC3, LYRM4, HSPA9, RRP1, PPP1R12C, RALGDS, RGS3, ADCY6, CDT1, FNDC3B, CBX2, GTF2H4, TMEM184A, TBCD, LIME1, YWHAG, FLNA,
SKIC3, USP36, ZNF775, PRPF39, MIR6751, SRRM2, HNRNPAB, HJURP, STAT3, FRS2, NAA60, ALDH3A2, PLXND1, FXR1, MALT1, RRP36, UBTF, GGA2, RAB5IF, ARFRP1, KMT2D, ATP9A, BSDC1, TAF1C, SAT2,
THOC5, SLC22A7, CES2, AARS2, RCN3, TPT1, PRDX1, AMPD2, IGF2BP1, PLEC, NFE2L2, PCNP, STAG1, HSPD1, PTCD3, MIR6758, RPL12, SZT2, TOPORS, KAT2A, ABCF1, IVD, LGALS8, PHB1, LRCH4,
FURIN, IMP4, RABGEF1, SNHG11, PRPF8, ZNF362, DNAJA2, LENG8, SREBF1, PHETA1, RPL36A-HNRNPH2, TRIP12, MIR6727, ARHGDIA, MIER3, CYP4F12, PCSK6, NMT1, ACTG1, NHERF1, AP5Z1, RIC8A, POLD1, PCED1A, ARL6IP4,
CYBC1, KDM7A, ASL, NAA10, SELENOI, TMA7, CTDSPL, SLC16A13, RTEL1-TNFRSF6B, FBXO9, CEP68, DHCR24, PRKCD, HHEX, DDX56, RPS18, ARHGAP27, CHMP6, SLC29A4, KHSRP, SYNJ2, MCFD2, LIN54, FTCD, PTPN23,
CSK, SAFB, PPT2, LMTK2, DMTN, PABPC1, UNK, HNRNPUL1, IPO13, LRRC47, HDAC6, NDUFV1, C8orf44, UBAC1, ZNF337, RNU6-2, ORC4, INF2, ZCCHC17, WAC, NINL, SERBP1, EDC4, SSBP3, PVRIG2P,
TOB1, ID3, SETD4, LRSAM1, MAGED2, IFT172, RAVER1, TWF2, CNBP, PCYT2, CDC42EP1, ZNF692, GSPT1, SAT1, ANO9, PSME4, MTA2, CHTF18, ILKAP, ELMOD3, SYVN1, SEC23A, KHK, GOLGA2, EXOC3L4,
L3MBTL1, TMCO6, TTC38, CSE1L, CAPRIN1, FLOT2, TBL2, P3H3, F11R, SLC35D2, AGPAT3, ACADM, SH3PXD2A, RPS11, DHX16, BCAR3-AS1, LGALS3, SBNO2, PFN1, CASTOR3P, CLK3, ADRM1, LY6G5B, SLC19A2, VARS1,
PYCR2, BMP4, APLP2, GRTP1, PRKAB2, BRWD1, LSM12, FPGS, TXNL4A, MAST2, SEC14L1, POLRMT, LTBR, SS18L1, SUPT6H, KIF5B, ATP11A, CPSF7, MIEF1, SMARCD1, NOC2L, DCAF1, LRRC45, UCK1, ZBED6,
PLD1, NIPA1, NELFCD, RSL1D1, ACTN1, TPD52L2, PDHB, PISD, GNAS, FIP1L1, RXRB, C1orf122, TNFRSF1A, PTTG1, CNIH1, EML4, PFKL, SOX2-OT, TARBP2, MTSS2, NPEPL1, SGK1, PPIF, AKAP8L, KANSL1,
MIER2, POLR2A, RAD54L, LGR4, SMIM1, SLC38A2, POLDIP2, ECI1, PDLIM7, RRP12, C2, RNF44, MDH1, SNORA63B, MGAT4A, MCRIP2, ABCA7, SMYD2, NREP, NCKAP5L, PPP1CB, PRKAA2, URGCP, ZBTB34, ASXL1,
PKD1, N4BP2L2, IFNGR2, HGFAC, HEATR3, TESK1, FLNB, CLK1, DUS1L, SERPINF2, RELA, TPTEP2-CSNK1E, RAD23A, FCHSD2, GALNS, ZFP91-CNTF, MATR3, NPIPA1, NADK, RAD52, ELP1, MIR6783, RPL18, ZNF33A, OTUD4,
SMURF2P1, MAP2K3, RPL38, SF3A3, GNPTG, UPF1, SERPINA7, ZNF680, RBM14-RBM4, KDM2A, TLN1, TMEM161B-DT, PCGF2, EIF5, SLC7A5, TRAF4, ACD, CFB, PKD1P6-NPIPP1, MLLT10, PCIF1, EHMT2, NXF1, POLG, LAMB2,
SETD6, HSPE1-MOB4, BAG6, HCFC1, SNTB1, RNU5E-4P, ALAD, SORBS1, IGSF1, SCRIB, MAP3K11, RANBP3, PNRC2, RPS3A, HNRNPF, RAB11FIP3, MAP3K2, FADS2, ZNF335, CLCN7, ZC3H11A, SUMO2, PEX10, PEDS1-UBE2V1, AGT,
SARDH, MAPK13, TIAL1, RPS6KB2, NECAB3, DSP, ZC3H14, STUB1, HNRNPU, RNPEPL1, CKB, SLC25A1, CYTH2, OTUB1, KIF1C, TMEM263, CHD9, RECQL4, CCDC93, ZEB1, RPL37A, RPGRIP1L, GNG5, RIPOR1, PNPO,
HIRIP3, SCARB1, UBXN2A, SEMA3G, C20orf204, CARS1, COQ8A, LIMK2, SEC62, HDAC5, MXRA8, JAG1, BTBD3, ANKRD13D, MCM7, KRT18, BAIAP2, CPSF4, DGKD, MYBBP1A, ATP5ME, CUL4A, SMO, ABCG5, DGCR8,
SMAD4, FBXW5, MAPK1IP1L, HK2, FCGRT, SKA2, SF1, SLC35E2B, WASH8P, AMDHD2, TMEM141, PIAS4, HRAS, SMLR1, RBM33, PTOV1, RNU6-33P, RPN2, SNAPC4, CLSTN3, RECQL5, CCDC183, ARID3A, GPAM, CHTOP,
TLE3, VIL1, INO80D, RPS10, LMTK1, ADCK5, ATE1, PLEKHH3, STRADB, PELP1, ACACB, PLA2G4B, NBEAL2, FOXP4, NEURL4, RPS4X, SEMA4C, ZNF799, RER1, RALY, MICOS10, SPOUT1, UBQLN1, ERF, YIPF3,
FBRSL1, CRLF1, TASOR, CACNA2D4, IFNAR2, PRRC2B, DERPC, C22orf39, ITCH, NUS1, ZNRF3, PLCG1, HDAC11, FUBP1, FSD1L, PHF19, PTMS, SPECC1P2, CPSF6, ST6GALNAC6, CLINT1, TCP1, SLC39A5, DUSP8, NFE2L1,
ENOSF1, ADH5, EPS8L2, TBC1D22A, MAFG, CSNK1E, ZC3H4, CYP4F3, TNS1, CNOT3, ZDHHC8, PPIL2, FASN, RCC1, NAE1, SERPINB6, MSH5-SAPCD1, MSH5, ATG16L2, TRIM47, TNS3, MAN2A1, DOT1L, RPL27, SRRM1,
MTX2, MED24, RNU6-45P, CDHR2, RPLP1, SNX6, UBE2K, AKAP17A, DUSP6, KEAP1, PIEZO1, EEF1D, CCT8, AGAP3, SNX5, STK11, KLF6, NT5C3B, SLC25A39, UBE2D3, UBQLN4, FZR1, STAT5B, SENP3-EIF4A1, MERTK,
PSME3, KNSTRN, GOSR1, NME4, ALDH4A1, RPS6KA3, FMR1, GNB2, UBE2F-SCLY, IMPA2, RREB1, CTNNA1, UNC13D, NFRKB, MTA1, PLXNA3, TRIOBP, RPL13A, SH2B1, GIGYF1, UBFD1, LLGL2, FBXL6, CENPF, ZNF316,
ENTPD2, COPG1, TLE1, UBA1, SYDE1, CARD10, GANAB, SCARNA2, GMPR2, NHERF2, DDX55, EIF4H, ZMIZ1, TMEM94, BNIP3, OXA1L, DNAAF9, HTT, RPS27L, ATAT1, CLPTM1, ARL5B, BRK1, PTPRS, ISL2,
ZMIZ2, NUDC, COASY, AOC3, SMPD4BP, PFKFB4, PCSK9, TPRG1L, RPS29, PSMC5, ABCD4, BRD4, NFKBID, RPL7A, FMC1-LUC7L2, ESRP2, IRF3, ACAD11, PGGHG, CDR2, DVL2, FN3K, SLC35F5, PRPF40A, KIFC3,
SDHAF4, VPS28, RAB3IP, PUS1, ANKZF1, MUS81, GLYCTK, HLA-E, RPS2, DDX42, ABCC10, RORA, BDH1, IGF2, DIDO1, FTSJ3, PTTG1IP, TJP2, IDE, PIM3, RIF1, DHX9, A2M, DANCR, DNAJC11,
GNB1, PON2, RPS5, GOLGA2P10, SNHG17, BRD3, SRSF2, CRIP3, RNF114, TMEM123, XPC, CPSF1, CCT6A3P, INTS15, TUBA1C, RUSC1, KANSL3, NSUN5P2, AKAP8, NDRG2, B4GALNT4, SFXN2, RDH11, RXRA, POMGNT1,
PKD1P3, ZNF687, PFN2, CLASP1-AS1, MIR3940, FADS1, BCL2L2-PABPN1, PRKRA, CTBP1, NEU4, C2orf72, COG4, ITPA, DENND4B, GOT1, EEF1B2, DIP2A, CCT6A2P, IST1, CST3, NDUFV2, VWCE, ACY1, HPS1, PMPCA,
ATXN1L, SRSF9, HSPE1, RSAD1, PTMA, PIDD1, SLC6A8, TRIM25, DOLPP1, WWP2, ZNF146, STK25, TLE5, MAPK6, TBC1D22B, PLOD3, ROGDI, RAE1, RNF213, SELENOO, KYAT1, RNF25, DHRS1, ZNF189, HDGF,
E2F6, SUN1, MIB2, ZCCHC14, DDX51, FKBP2, TM9SF4, ASMER1, NOTUM, BRAT1, TUBB2A, KAZALD1, TBC1D8, CLCN6, NAGK, MDK, SFXN5, AMBP, BCL3, MST1P2, SHC1, SOS1, SLC35H1, NAGPA, TRAPPC12,
SRPK2, NGDN, PIH1D1, MYO7A, ORMDL3, TASOR2, UVSSA, PTP4A1, ABHD17B, SPAG9, TSEN54, DNAJB2, NR2F6, GRINA, NSUN5, MIF, XRN2, SAP30BP, NUMA1, CHDH, PHRF1, LAMB1, APEH, DTYMK, CALU,
PTGES3, PREB, SRSF11, RNF220, SNHG4, TIA1, SLC38A5, HNRNPA3, SNORD19, UBR2, GMPPA, ACSF2, GDPD5, LINC00106, RPS12, TCF25, LRP5, PACSIN3, STX10, CDK4, DCAF11, CNOT9, CBX4, PSD4, BSG,
FUOM, CHASERR, GGA3, NOP53, RPL37, RTCA, CDCA7, MLLT1, TPP1, PDLIM2, MRPL52, XBP1, KIZ, RFC1, PLXNB2, SFT2D1, CMAS, GPT, BRD2, XPO1, PUF60, RBM39, AURKB, MEGF6, CTNNB1,
LPIN3, EIF5A, COPA, MOGAT3, TRIM13, SERPINA1, HNRNPLL, GK, MIR6848, ADAM17, GALT, MIR6834, SORL1, EIF4A1, LZTS2, IL17RB, MTG2, PCNA, C3, OVOL2, VDAC1, SELENOW, MRPL48, TRIM65, EME2,
POLA1, CPNE1, ARFGAP2, URGCP-MRPS24, MYL12A, GREB1, TEAD4, RPL11, TSKU, EPN1, MIR4690, RBM14, GGCX, GORASP1, DPAGT1, U2AF1, RASSF4, NPTN, CDK5RAP1, EPS8L3, XYLT2, ZSWIM8, NAT9, RPS13, ZC3H7A,
CASP2, USP7, KLC4, GPAA1, SPPL3, EIF4G2, FAM229A, GID8, LSS, RBM10, SLC7A1, METTL22, MIR4722, INPPL1, SLC67A2, POR, GAPDH, SERGEF, YTHDC1, POLD3, PTCH2, IP6K2, GRB7, PNN, KLHDC2,
DYNC1LI2, AP2A2, SLC39A7, DIPK1B, GABRE, MGAT4B, NOP9, MRPL55, TAOK2, DMKN, APOC3, UTP18, CYP51A1, DPY19L4, PHF1, HES4, ULK1, ATAD3B, CAD, CDC42, TCF12, GTF3C2, YIPF2, RARS1, EIF2D,
PPP4R3A, HDAC1, FST, APRT, CEP250, SLC37A4, APOL1, TMEM45B, CCDC138, CROCCP2, WDR73, TAF15, AAMP, CHCHD10, TELO2, LSR, LUC7L2, PLEKHJ1, MMP24OS, RILPL1, SART1, PPP6R1, TTC21B, FGG, MIR1227,
METTL26, FGFR4, MXD4, EVPL, ELL2, PHOSPHO2, PHKA2, ANAPC2, EIF1, DUS2, PDZD8, MAU2, CEP43, LDHD, NRIP1, ZNF639, CBX1, PNPLA2, SNX22, RPL9, SLC25A29, EIF3K, UBALD2, ZNF251, RCOR3,
NPHP3-ACAD11, ZWINT, TMEM167A, ST13, MCM3AP, USP6NL, MIR6824, STX16-NPEPL1, CORO7-PAM16, PIPOX, TMEM86B, RNF43, ANPEP, NCAPH2, AXIN2, ATG4B, GAS5, DPYSL2, NTAN1, PEX16, HNRNPR, CDC25B, ZFP36L2, LRRC8D, PRRC2A,
PRDX6, KHNYN, YDJC, UBAP2L, RPL18A, NCOA6, PPP6R2, HNRNPL, PABPN1, ITGB1BP1, AMD1, ITPR2, PYCR1, PPIA, SPG7, PTPRF, MSRB1, CYP2W1, ZFTA, TMEM259, DPH7, SP5, NPC1, LARP1, HNRNPC,
UBE2O, FTH1, RAN, FLOT1, USP14, MYO19, NPM3, C5orf24, SDHAP1, BNIP3L, BCL6, TYMS, RAP1B, PSME1, EPHA2, SSBP4, UAP1L1, HP1BP3, ARFGEF2, FHIP2B, ATAD3A, NAALADL1, SHARPIN, XYLB, RNF19A,
RNF123, C6orf136, KLHL17, SLC29A1, LCAT, XAB2, DBNL, RALGAPA2, MAGED1, KIF7, BCL2L2, HNRNPH1, PLEKHA1, GSE1, AOPEP, ADISSP, GET4, GCLM, RBM38, TOMM40L, TNKS, IL17RE, CDK5RAP2, ATP5MK, PPP2R2D,
FANCL, PICK1, HSP90AA1, NBL1, MAVS, AGFG1, RPL10A, LRPAP1, TRA2A, IGDCC3, IGFBP1, CCNG1, GRK6, TBL3, RPL17, PPP2R1A, FBXO31, KIF2C, SBNO1, ANKRD12, CXXC1, CIRBP, CDK18, TGIF2, ARHGEF25,
ZNF445, GCDH, RPS15A, LARS1, RERE, AFDN, HMGB2, RABGGTA, PROC, RAB18, ADAMTS10, USP10, RBP4, SPIRE2, NCOR2, RNF126, MIR636, SP3, UBXN1, PPT2-EGFL8, CCN2, PTPRH, FUBP3, TSC1, COL6A1,
MAP4K4, LPCAT4, HDAC10, CCNL2, PDCD5, RNU4ATAC, ZYX, PHF5A, RHBG, RARRES2, SORBS3, FOXA1, MROH6, EIF3B, ZNF587B, MLX, GFPT1, TMEM87A, APOB, PKDCC, EMC1, WNK2, JTB, OCRL, CEBPZOS,
PEG3, PRPF38B, FBRS, AJUBA, LEPROT, WDR55, MYH10, DESI2, IDH3B, SCML1, GRK2, NIT1, TRPT1, RNF10, PRKCSH, PRRC2C, RPAP1, MGST2, YTHDF3, RAB4A, NSMF, SFI1, MYL6B, KPNA2, TAF1D,
ERBB3, NLE1, YPEL5, SLC3A2, DDX1, YWHAE, ZFAS1, NUCLEOLIN, MED25, MTHFD1, RNASET2, USP11, MIRLET7A1HG, ZNF318, TIMM44, ADAT2, SNHG32, ARSB, BCLAF1, SH3GL1, NCKAP1, APOM, MFN1, AK3, BTF3,
TM7SF2, CLPTM1L, UBP1, KXD1, PDLIM1, TNRC6A, STK36, KRI1, ISYNA1, FOXK1, ENTPD5, ARHGAP12, OGA, RPLP0, OBSL1, SGSM2, PHC2, MICOS10-NBL1, RBIS, AFF4, SLC4A2, ARVCF, B4GALT4, OGFOD3, GOLPH3,
RICTOR, ARHGAP4, MYO18A, PKN2, GPT2, TXNIP, DAPK1, SLC2A4RG, EIF4B, CDS2, PLK3, MRTO4, ASF1A, NPLOC4, TOMM40, GRPEL2, GTPBP4, PKD1P6, FASTK, DGKQ, CLK2, MAP1LC3B, FKBP10, NR1D2, ACADVL,
SNRPB, SPPL2B, RPS6, SAP130, ZFC3H1, SNRPA, SLC11A2, SLC25A19, FBXO5, ARHGEF1, SDR39U1, SRP54-AS1, TEPSIN, HPN, ZNF598, EIF4A2, CHMP1A, GLRX, SMCHD1, AXIN1, ALYREF, DHX35, RPL27A, TF, MKNK2,
SETD3, RNU6-42P, ZNF276, WNK4, RPL23, HDLBP, NCLN, CDC37, NARS1, CTTN, ATF4, UBE2V1, LUC7L3, CHD2, CCDC102B, MUTYH, KIAA1217, NAP1L4, SSRP1, RPN1, ACTB, LYPLA1, TPM4, SLBP, CAPN10,
NT5C2, TNPO2, PLCXD1, RRBP1, ZNF644, THOC6, HAUS5, PHAF1, PA2G4, PRMT7, HIRA, DCXR, E4F1, RNU6-3P, RGL3, MCMBP, EIF2AK1, TGIF2-RAB5IF, F2, TRAM2, U2SURP, EHBP1L1, TRMT1, ANKLE2, CBFA2T2,
POLD2, SNORD70B, NUCKS1, SURF1, PRNP, PCK2, ISCU, PRDX3, XRCC5, RNF166, PCK1, CCT4, GLS, PDXDC1, ATP2A1, ATP6V0A1, ACAA1, SRSF1, SRSF3, MIR6787, RFNG, SHCBP1, COL18A1, CFL1, CHKA,
RPL36A, MYH9, LAMA5, PPP1R35, PRPF6, OGFR, CEP95, HPD, ZNHIT3, PDIA6, PSMC6, BAZ2A, GPCPD1, ACAD9, ILF2, MAT2A, RSPRY1, NT5DC2, TIMM50, RPS7, SCYL1, FCHSD1, REEP4, PPP2R3C, RPUSD3,
SLCO4A1, MAZ, SULT2A1, ATXN2L, CNOT11, SH3GLB2, RPS25, RFC5, TULP4, SMPD4, ACAP3, PFDN5, PYGB, STRN4, PPFIA1, AMN, CALR, RNU6-145P, RRP1B, NOL7, DDX11, ENTR1, INTS11, CYB5R3, LZTR1,
PGF, PRKCZ, PFAS, ESPN, AP3M2, LCOR, ABHD13, ABCB6, FDFT1, GPX4, MYSM1, MIR6807, COL9A2, IDI1, ZMYND19, SRSF4, MRPL2, SEMA6B, ERRFI1, VEZF1, AURKAIP1, LMNA, RBCK1, UPF3A, DOCK7,
CLUH, TP53, BOK, PTGES2, ATP5MC2, P4HB, SETD5, MCM5, RNF122, HLA-F-AS1, TTC31, GCN1, PSMD3, CXADR, YAP1, FUS, RPL21, SLC9A8, DDB1, ZNF444, ANKRD28, KCNAB2, NBPF1, LMF2, ATP13A1,
QSER1, PAK2, CERS2, QPRT, ABCC6, LDHA, MICE, PEBP1, METTL17, RPS20, FASTKD4, CD164, ATP1A1, SYTL1, SF3A2, WDR59, SOX13, PKD1P4, IP6K1, PPP2R3B, NAV2, STK24, NDUFAF5, RNU5A-8P, NDUFS1,
ARHGEF17, DDX5, DNM2, LIN7C, MED13, UGDH, CDKN1A, ENC1, CHORDC1, TMEM63A, USF2, AFG3L1P, GAK, EFNA1, GTF2I, PTAR1, TRIM28, RNASEK-C17orf49, TPI1, DMPK, SKP1, SETD1A, ELOVL2, ZMYM3, CHRD,
COPB1, SCD, PTS, ABHD14A-ACY1, HSD17B7P2, NBR2, ACSS2, SNHG3, RPS14, SFPQ, SYNE3, C2orf42, DDX17, TUBG2, STIL, RPS15, CARHSP1, ATP5F1B, HIGD1A, NASP, MIR939, RNU6-36P, PRPF19, MCTS2, RNU5E-6P,
SEPTIN9, MAST3, TFR2, RUSF1, RPL6, ACSL3, ATG16L1, PIM1, DNAJA3, RNU6-1, INO80E, WDR5, RAD9A, RNU6-9, INTS1, NF1, PPM1G, SKIC2, EEF2, TRIB3, SLC25A15, NAP1L1, PVR, PPDPF, CYP27A1,
LTBP3, TONSL, SLX9, SELENOH, APOA2, BCAM, MIR1229, PDXK, MIR1228, OSBPL7, UBA52, SLX1A, HIBCH, YTHDF1, PCNX3, PYGL, RBM5, STARD3, ZNF160, RNASE4, CHTF8, ITIH3, DLK1, PNKP, RPL5,
TRA2B, PLD2, BIRC2, GALK1, CHD1L, SLC2A4, RAD23B, ATXN7L3, FGFR3, INPP5E, ANKRD40, PGAP6, ZIM2, LONP1, ZKSCAN8, GPS1, GLUD1, SAPCD2, SDC2, ACSL4, ACTR1B, ALG1, CYB5B, LRCH1, CBX3,
LRRC75B, KCTD9, RABGGTB, HMGB3, USP31, YBX1, POLR2E, VPS9D1, P3H1, RPL10, HECTD1, SF3B3, FAN1, ARHGAP17, FN1, MAP4K3, SURF4, GSTK1, EEF1A1, PPP1R10, PRXL2A, KLHL23, ATG9A, SLC26A6, FGA,
SNX17, ACADSB, HDAC4, SREBF2, PLEKHG2, CNN3, KIFC1, FGFR1, MGRN1, EWSR1, MIDN, EZH2, FBXO41, KIAA0232, REXO2, TUFM, CDC16, G2E3, UBR4, RPS21, EIF3G, SOAT2, SNHG29, NFKBIA, SEC23B,
PITPNM2, IGF2BP2, BUB1, FDXR, SRCIN1, WDR83OS, DIS3, MAPK8IP3, ZNF331, MVD, ZNF367, MPV17, GBA2, TAB2, FBL, MEMO1, ZFAND5, LDLR, TPCN1, FAM20C, ABCA2, NAA50, CNOT1, CHAMP1, ACIN1,
CCDC144NL-AS1, MYNN, STK11IP, RAB1A, ENO2, EXOC7, DNMT1, AGRN, PBRM1, ZNF195, FOXJ3, ITGB1, SAPCD1, SLC5A6, HNRNPK, H3-3B, RRP7A, SLC39A4, MPC1, PDIA3, NOL6, MRPS26, ZMYM4, HAPSTR1, IPO11,
AGFG2, INSIG2, KMT2B, SCAF8, SAFB2, GLYR1, COCH, ACBD4, DPM1, COX19, ZDHHC13, FAM193B, VPS29, NUP210, SRRT, DBI, POLR2H, MRPS6, ANKRD9, PPP4R1, PLD5P1, RPS28, SCARF2, SEC16A, KATNBL1,
SLC4A11, FOXN3, PRODH2, MINK1, TRPC4AP, CALM2, SPON2, SNX1, HSBP1L1, RUVBL2, TLK1, APOA5, BCKDK, SNX9, HAUS4, BCAR1, ANKFY1, SPTBN1, LSM14B, CSNK1D, ERBB2, PRMT5, TCIRG1, MIR17HG, TEX22,
RETSAT, NRBP1, TNS2, HACD3, GUK1, HSPG2, SLC13A3, PHF2, HELZ, CHD6, ARMC8, CEACAM1, GSR, PLK1, THUMPD3-AS1, CD99, KIF22, RBL2, RNF40, FBXO2, SCAMP4, ZNF655, SLC22A31, FKBP1A, CLASRP,
HM13, STARD4, ATF7IP2, SET, RPL8, IFRD2, INTS6, ASPSCR1, COPS6, MIR7703, STMN3, TACC3, KPNB1, SCAMP5, HES6, SLC25A25, MOB4, UBE2I, UQCRC2, MATCAP1, PIF1, CKAP2, UBA2, IQSEC1, RING1,
TFRC, DVL3, CTDSP1, XIAP, GMCL1, CD151, NDEL1, STRIP1, OGFOD2, MKI67, WDR6, LIG1, MICALL2, TRIP10, RHOU, IRAK1, SQSTM1, ZNF142, OAZ1, SEMA3B, CCDC137, PBX2, B4GALT2, CHMP4A, TCEA3,
SPAG4, KLHDC3, SLC39A14, ATG2A, VMP1, REPIN1, SCMH1, RBM12, HGS, RNF7, PIK3R2, ARHGEF40, CALM1, KIF12, RNU5E-1, HNRNPA1, BLOC1S5-TXNDC5, CNNM3, ARHGEF2, HMGCS1, SMARCA4, TMEM181, SUPT5H, GRHPR, ARID1A,
STAG3L5P-PVRIG2P-PILRB, MRPL38, PIP4P1, ENSA, PILRB, NPAS2, CUTA, HERPUD1, CTU2, CALCOCO1, PAH, RARS2, MARK2, PTBP1, NT5C3A, RNF31, KDM5C, TPRA1, PIK3C2A, CEP131, CCDC82, XPO6, DYNC1H1, COL9A3, TNFRSF12A,
POLR2C, USP34, CENPX, U2AF2, PPRC1, SHROOM1, SLC12A4, PPARA, GPS2, MAPK12, DRC4, CTSA, PECR, VARS2, MOV10, ARAP1, ACP2, RPS3, IMPDH1, RPL3, GLG1, PHKG2, SSR3, ARHGEF7, HYAL1,
SCAP, SH3BP2, VAPA, RPL35A, CCT5, HAL, MSI2, PLIN2, HYOU1, UBE2M, SLC25A3, ACLY, TBC1D20, NOP2, SYNCRIP, FOXRED1, KDM5D, PSMA7, NDUFS7, MBTPS1, SLC1A5, ANKRD11, TRIM24, ZZZ3, LINC00261,
RAPGEF5, ZFR, SHANK3, SLC35D1, AFMID, ANXA4, SLC2A9, SNORD49B, JUP, KDM6A, RNU6-4P, RPL17-C18orf32, ELMO2, TERF2, LINC02754, TTC3, DECR2, FABP1, GGT1, ELMO3, JMJD7-PLA2G4B, SPHK1, MBIP, NDUFAB1, CRIP2,
EBPL, CCDC85C, PWWP3A, GNPNAT1, ASNS, SEMA4G, EIF4G1, SLC7A2, MROH1, GADD45A, EPB41, TMUB2, RRP7BP, ELOA, SNHG5, TMEM41B, ARPP19, CCT2, ADSL, DLST, UBE3C, SEPTIN2, PRPF31, STXBP2, CAMSAP3,
CLN3, DDIT4, SNRNP200, MRPL12, XPO5, JPT1, AP1G2, TMX2, CCP110, RASA2, MAEA, VWA1, SLC66A2, ARRB2, ENO1, KDM4B, MRPL53, MYRF, DDX46, NMRAL1, MOGAT2, MIR877, CDHR3, ACBD3, TXN,
RPL34, CYTH1, INS-IGF2, UCKL1, JPT2, RUNDC1, FTL, WDR77, RNU6-40P, ANKRD52, AUP1, REXO1, E2F1, SNHG1, CBX8, VKORC1, TOE1, KDM6B, MTHFD2L, IDH3G, RPS6KA1, TINAGL1, MMAB, CALM3, CCT6A,
RBM3, ZDHHC16, ZNF496, MED15, GAB2, CLMN, DPY30, WSB1, NKD1, SUGP2, SPATS2L, DDRGK1, PLEKHA5, CAPN15, GTPBP6, MED10, PAF1, RAB11FIP4, ACYP1, GCFC2, CRTC2, RBFA, ASGR1, STXBP3, SLC16A3,
KLHDC4, CIC, PANK4, TMEM39A, TMEM208, SUN2, CLDND1, PWWP2A, SMG1, SEC13, TRAPPC14, CERK, YPEL2, MARS1, BHLHE40, TRMT2A, ZNF638, AKT1, HSDL2, SEC61G, ANKRD17, RNF207, UQCRC1, NPM1, PRMT1,
ALDOA, ABI2, TMEM150A, EEF1G, PTK7, RNU6-46P, SRSF6, CHAF1A, NDE1, SSUH2, SCLY, RNF4, SFSWAP, RNU6-13P, NDUFA13, RALGPS2, SLC5A3, ESRRA, LLGL1, GTPBP3, ILF3, PSMA4, SMAD5, DDX39A, DVL1,
COL7A1, IPO5, FLII, PDPK1, TDRP, RANBP1, RHOT2, MIR6832, HNRNPDL, VAV2, AKAP10, SSH3, CCNL1, YIF1A, ASB1, RNU5D-1, CKS2, MIR6808, PGS1, MXD3, CAPRIN2, CRACR2B, NIPSNAP1, RNU6-5P, EHMT1,
HSPA8, AKR1A1, MAPKAPK2, DUSP16, GCSH, PARD6B, COL27A1, TMEM63B, MST1, MIR6742, TBC1D9B, FBXL5, ING5, EIF3J, MLXIPL, RNF149, STMN1, UBR5, SMARCA1, ABHD12, TANK, CENPE, RASSF7, POFUT1, THOP1,
DAGLB, DCDC2, KRT8, FLCN, PEX13, HDAC3, TUBB4B, ABCA1, SUB1, LYPLA2, TXNDC5, VDAC3, MDC1, PHGDH, YTHDF2, GNA11, ARHGEF16, SNRNP70, CC2D1B, TNRC18, SREK1, TEAD3, AHCY

RNA-binding protein and cell line: EFTUD2 HepG2
